Transcription factor: YBX1 (Y-box binding protein 1)
Species: Homo sapiens
Database: ChEA3, Enrichr query co-occurrence library
Content: the 300 genes that most often appear with the factor in gene lists submitted for enrichment analysis

Co-occurring genes (298):
MRPS7, HSPA8, MRPS12, ACTB, HSP90AB1, GAPDH, NPM1, HSP90AA1, RPLP0, EEF1A1, PABPC1, RPS2, RPS3, TUBB2A, LDHA, RPL3, NUCLEOLIN, EEF2, RPL4, RPS8, RPL8, RACK1, RPS24, RPL6, TUBA1B,
RPL19, RPS11, RPS5, RPL5, RAN, RPS6, HNRNPA2B1, RPS19, RPL7A, RPL13A, RPL12, RPL11, VIM, CFL1, PFN1, ENO1, RPS14, PRDX1, TPT1, RPL10A, ACTG1, ALDOA, EPRS1, HSPD1, RPSA,
RPS13, SLC25A5, RPS20, RPL18, RPS25, RPL14, PKM, FTH1, RPL35, RPL7, RPS9, PTMA, RPLP2, ATP5F1B, RPL23, RPS18, MRPL13, TPI1, RSL24D1, RPS16, PPIA, RPS10, RPS15, RPS23, RPS15A,
RPL27, HNRNPAB, RPL27A, EIF4A1, EEF1G, HNRNPK, HSP90B1, SERBP1, HSPA5, RPL22, DDR2, YWHAZ, EEF1B2, RPL15, RPL31, RPS27A, ATP5F1A, SET, RPL30, RPL26, ANXA2, H2AZ1, RPS26, RPS4X, B2M,
YBX3, HNRNPA1, HNRNPU, RPL21, NACA, RPS21, RPL23A, PGK1, RPL28, EIF5A, RPLP1, RPL9, LDHB, UBC, HNRNPC, LGALS1, PCBP1, RPL32, DDX5, RPL37A, YWHAQ, TUBB4B, RPS17, TRAF3, SRSF2,
TUBA1C, RPL18A, RPS28, NAP1L1, RPL17, SLC25A3, NCOA3, CCT2, YWHAE, HSPE1, RPS3A, HMGB1, PARK7, TUBA1A, S100A9, HSPB1, PSMA7, CCT3, RPL29, EIF1, RPL38, HSPA9, RPL36, TMSB10, C1QBP,
FAU, RPL34, SNRPD2, PCNA, HMGB2, RPS29, MYL6, EEF1D, GNAS, RANBP1, SOD1, P4HB, BTN3A3, CALR, EIF3E, CNBP, S100A10, HNRNPM, MTCH1, YWHAB, MDH2, EIF4A2, DYNLL1, CHCHD2, PTGES3,
MYH9, ARPC2, RPL35A, CCT5, TAGLN2, DNAJA1, UBA52, HINT1, PCBP2, TSPO, TCP1, VDAC1, KPNB1, SRSF1, ATP5F1C, RPS27, PGAM4, HNRNPD, RTN4, CCT7, RMRP, CALM1, GSTP1, PPIB, NONO,
HNRNPH1, BHLHE40, COX4I1, EIF4G2, DDOST, SNRPB, KPNA2, SFPQ, PRDX5, CSTB, ANP32B, CCT6A, PRNP, PHB2, PTBP1, HMGN1, UBB, SRSF3, ILF2, CTDSP2, CCT8, ERH, DDX21, S100A6, PEBP1,
EIF4B, GDI2, PA2G4, STMN1, ANXA1, FTL, ANXA5, OAZ1, CCT4, COX5A, GNPDA1, CSDE1, DEK, HNRNPF, ATP5PO, HDGF, RHOA, TXN, COXFA4, PPA1, EIF3L, ATP5PB, TFRC, CANX, CLIC1,
MYL12A, VCP, TOP2A, PDIA6, CALM2, GPX1, YWHAG, FLNA, TXNIP, COX6B1, SUB1, SRSF7, ITM2C, HSPH1, BSG, EIF3I, FBL, HMGA1, PSMA6, RPL41, SRP14, SLC25A21, GPX4, PSMB3, SYNCRIP,
TRIM28, ITM2B, DHX15, PRMT1, PSMA4, H3-3B, PDIA3, PABPC4, ACTR3, PSMB1, FASN, CLTC, TPM3, MATR3, EIF6, ATP1A1, DDX3X, RNASE1, RRM2, EIF2S2, EIF3F, COX7A2, FABP5P1
